Organism: Xenopus tropicalis
Source: Alliance of Genome Resources disease annotations
Evidence codes: IEA electronic annotation

Associated genes (1):
- tex15 (testis expressed 15, meiosis and synapsis associated): implicated via orthology, IEA based on TEX15 (Hsa)

Disease: spermatogenic failure 25
A spermatogenic failure characterized by maturation arrest at the primary spermatocyte stage resulting in severe oligozoospermia or azoospermia, small testes, and infertility that has material basis in homozygous or compound heterozygous mutation in the TEX15 gene on chromosome 8p12.
Identifier: DOID:0111920
Synonyms: SPGF25
Parent terms: is a autosomal recessive disease; is a spermatogenic failure
